Organism: Homo sapiens
Source: Enrichr library Rummagene kinases
Set type: gene sets mined from supplementary tables of open-access papers
Resource: https://rummagene.com/

Genes (49):
FOXM1 TRIP13 ASPHD1 SERPINB5 PKDCC BMAL2 TC2N GBP2 XPOT ISG20 GTF2IRD1 GAS6 SULT2B1 GBP3 FAP FEN1 RIPK2 SOX9 EMP1 F12 IL15 HSPH1 TMC7 NEK2 WNT2
ARFGEF3 MMP11 PUS7 SHMT2 PTPRB SLC6A20 RFC3 GBP1 SATB1 AHR TGIF2 RAE1 CSE1L AURKA GALNT6 PHF19 LYZ B3GLCT ENC1 EHF LAMC2 SRPX2 NOSTRIN GRTP1

Set: PMC4060771-170289.f1.pdf-310-CDK4 CDK4
Study: PMC4060771
